NONMMUG036687
Mus musculus, miEAA, NPInter precursor

microRNAs (4):
mmu-mir-223, mmu-mir-23b, mmu-mir-150, mmu-mir-23a
